InterPro Predicted Protein Domain Annotations
Organism: Homo sapiens
Source: Harmonizome
Protein domains predicted for gene products based on sequence similarity to known domain signatures

CUTC (Copper homeostasis CutC domain)
GABRR1 (Gamma-aminobutyric-acid A receptor, Rho1)
PHAX (Phosphorylated adapter RNA export protein, RNA-binding domain)
RPL19 (Ribosomal protein L19/L19e)
CDKN3 (CDKN3 domain)
CHCT1, CHD1, CHD2 (Domain of unknown function DUF4208)
VPS36 (Vacuolar protein sorting protein 36, GLUE domain)
GARS1, POLG2 (Glycyl-tRNA synthetase/DNA polymerase subunit gamma-2)
MMP12 (Macrophage metalloelastase)
NFAT5, NFATC1, NFATC2, NFATC3, NFATC4 (Nuclear factor of activated T cells (NFAT))
GCN1 (Domain of unknown function DUF3554)
IGF2 (Insulin-like growth factor II E-peptide, C-terminal)
FANCE (Fanconi Anaemia group E protein, C-terminal)
PFDN5 (Prefoldin alpha subunit, archaea-type)
NAGLU (Alpha-N-acetylglucosaminidase)
MRPS5, RPS2 (Ribosomal protein S5, N-terminal)
MRM1 (RNA methyltransferase TrmH family)
METTL1 (tRNA (guanine-N-7) methyltransferase catalytic subunit Trm8, eukaryote)
TFDP1, TFDP2, TFDP3 (Transcription factor DP, C-terminal)
TAF8 (Transcription factor TFIID, subunit 8, C-terminal)
TYW5 (tRNA wybutosine-synthesizing protein 5)
RICTOR (Rapamycin-insensitive companion of mTOR, middle domain)
TSEN2, TSEN34 (tRNA endonuclease-like domain)
INO80C, VPS72 (YL1 nuclear, C-terminal)
DFFA (DNA fragmentation factor 45kDa, middle domain)
ABCE1, DPYD, NDUFS8, SDHB (4Fe-4S ferredoxin, iron-sulphur binding, conserved site)
NSFL1C, UBXN11, UBXN2A, UBXN2B (SEP domain)
LAT (Linker-for-activation of T cells (LAT) protein)
TARS1, TARS2, TARS3 (Threonine-tRNA ligase, class IIa)
ZCCHC24 (Zinc knuckle CX2CX3GHX4C)
